Neutrophil, Soft tissue
Homo sapiens, CellMarker 2.0

Cell Ontology: CL:0000775
Papers: B cells are associated with survival and immunotherapy response in sarcoma. Nature 2020 (PMID 31942077)
Tissue: Soft tissue
Condition: normal

Marker genes (15):
- CYP4F3 (cytochrome P450 family 4 subfamily F member 3): experiment (PMID 31942077)
- CXCR2 (C-X-C motif chemokine receptor 2): experiment (PMID 31942077)
- TLE3 (TLE family member 3, transcriptional corepressor): experiment (PMID 31942077)
- FCGR3B (Fc gamma receptor IIIb): experiment (PMID 31942077)
- CA4 (carbonic anhydrase 4): experiment (PMID 31942077)
- STEAP4 (STEAP4 metalloreductase): experiment (PMID 31942077)
- CXCR1 (C-X-C motif chemokine receptor 1): experiment (PMID 31942077)
- TECPR2 (tectonin beta-propeller repeat containing 2): experiment (PMID 31942077)
- SLC25A37 (solute carrier family 25 member 37): experiment (PMID 31942077)
- VNN3P (vanin 3, pseudogene): reported as VNN3; experiment (PMID 31942077)
- KCNJ15 (potassium inwardly rectifying channel subfamily J member 15): experiment (PMID 31942077)
- HAL (histidine ammonia-lyase): experiment (PMID 31942077)
- MEGF9 (multiple EGF like domains 9): experiment (PMID 31942077)
- TNFRSF10C (TNF receptor superfamily member 10c): experiment (PMID 31942077)
- CEACAM3 (CEA cell adhesion molecule 3): experiment (PMID 31942077)
